negative regulation of systemic arterial blood pressure (GO:0003085)
Mus musculus, miEAA, GO Annotations mature

microRNAs (1):
- mmu-miR-92a-3p
